PAPSS1 (Homo sapiens): relations recorded in curated interaction databases

PAPSS1 interacts with ACAT2 (BioGRID) [PMID 22863883]; AHCY (BioGRID) [PMID 22863883]; ALKBH5 (BioGRID) [PMID 35831314]; ARHGAP17 (BioGRID) [PMID 35831314]; ASMTL (BioGRID) [PMID 33961781]; ASNS (BioGRID) [PMID 22863883]; ATIC (BioGRID) [PMID 22863883]; BRD4 (BioGRID) [PMID 32416067]; CAPN2 (BioGRID) [PMID 22863883]; CAPZB (BioGRID) [PMID 22863883]; CCDC116 (IntAct/BioGRID) [PMID 28514442, 33961781]; CNDP2 (BioGRID) [PMID 35831314]; CTPS1 (BioGRID) [PMID 22863883]; DHX15 (BioGRID) [PMID 22863883]; DYNC1I2 (IntAct/BioGRID) [PMID 28514442, 33961781]; EEF1A1 (IntAct/BioGRID/HPRD) [PMID 16169070]; ERRFI1 (BioGRID) [PMID 20351267]; FAM24B (BioGRID) [PMID 33961781]; FANCG (IntAct/BioGRID) [PMID 28514442, 33961781]; FANCI (IntAct/BioGRID) [PMID 26496610]; FBLIM1 (BioGRID) [PMID 33961781]; FBXW7 (BioGRID) [PMID 33658012]; FERMT2 (BioGRID) [PMID 35831314]; FGB (IntAct/BioGRID) [PMID 28514442, 33961781]; FH (BioGRID) [PMID 22863883].
PAPSS1 interacts with GALNT3 (BioGRID) [PMID 33961781]; GLS (BioGRID) [PMID 35831314]; GNL1 (IntAct/BioGRID) [PMID 28514442, 33961781]; GPX7 (IntAct/BioGRID) [PMID 28514442, 33961781]; HDAC2 (BioGRID) [PMID 30737378]; HMGB3 (BioGRID) [PMID 22863883]; IDE (BioGRID) [PMID 35831314]; INS (BioGRID) [PMID 32457219]; KPNA1 (BioGRID) [PMID 33961781]; LRRK2 (IntAct) [PMID 31046837]; MAPKAPK3 (BioGRID) [PMID 35831314]; MCRIP2 (BioGRID) [PMID 33961781]; MSN (BioGRID) [PMID 22863883]; MTRR (BioGRID) [PMID 22863883]; NAE1 (BioGRID) [PMID 22863883]; NAPRT (BioGRID) [PMID 35831314]; NCK1 (IntAct/BioGRID) [PMID 26496610]; NHLRC2 (BioGRID) [PMID 30397336]; NSFL1C (BioGRID) [PMID 22863883]; NTRK1 (BioGRID) [PMID 25921289]; ODAPH (IntAct/BioGRID) [PMID 28514442, 33961781]; PAFAH1B1 (BioGRID) [PMID 22863883]; PAPSS2 (IntAct/BioGRID) [PMID 28514442, 33961781]; PARP1 (BioGRID) [PMID 35013556]; PPP1R16A (IntAct/BioGRID/HPRD) [PMID 16169070].
PAPSS1 interacts with PPP5C (BioGRID) [PMID 22863883]; PRKCE (IntAct/BioGRID) [PMID 31980649]; PRKN (BioGRID) [PMID 35256949, 35509820]; PRPS2 (BioGRID) [PMID 33961781]; PSME2 (BioGRID) [PMID 35831314]; PTMA (BioGRID) [PMID 22863883]; RNASEH2A (IntAct/BioGRID) [PMID 26496610]; RPL35A (BioGRID) [PMID 33961781]; SMOC1 (BioGRID) [PMID 33961781]; SNRNP27 (IntAct/BioGRID) [PMID 28514442, 33961781]; TATDN1 (BioGRID) [PMID 22863883]; TBC1D13 (BioGRID) [PMID 35831314]; TFCP2 (IntAct/BioGRID) [PMID 28514442]; TMEM132A (IntAct/BioGRID) [PMID 26496610]; TNIP2 (BioGRID) [PMID 27609421]; TOLLIP (BioGRID) [PMID 33545068]; TRIM29 (BioGRID) [PMID 35831314]; TRIM67 (BioGRID) [PMID 36215168]; TUBB3 (BioGRID) [PMID 22863883]; UBA3 (BioGRID) [PMID 22863883]; UNC119 (IntAct/BioGRID/HPRD) [PMID 16169070]; WDCP (IntAct/BioGRID) [PMID 28514442, 33961781]; XPOT (BioGRID) [PMID 22863883]; YAF2 (BioGRID) [PMID 27684187]; ZRANB1 (BioGRID) [PMID 35944360].